# Tipifarnib

Organism: Homo sapiens
Source: DSigDB
Evidence: text mining of abstracts

Genes named with it (1):
- FES (FES proto-oncogene, tyrosine kinase): PMID 21339191, 21625235, 24347326, 20074987, 22639959, 24314136
